Compound: quinalizarin
Species: Homo sapiens
Database: DSigDB
Evidence: ChEMBL activity

Targets (13):
- ALOX15 (arachidonate 15-lipoxygenase): Potency 251.2 nM
- APEX1 (apurinic/apyrimidinic endodeoxyribonuclease 1): Potency 3981.1 nM
- BRCA1 (BRCA1 DNA repair associated): Potency 31622.8 nM
- CYP3A4 (cytochrome P450 family 3 subfamily A member 4): Potency 6309.6 nM
- HPGD (15-hydroxyprostaglandin dehydrogenase): Potency 11220.2 nM
- HSD17B10 (hydroxysteroid 17-beta dehydrogenase 10): Potency 5011.9 nM
- KDM4E (lysine demethylase 4E): Potency 3548.1 nM
- MAPK1 (mitogen-activated protein kinase 1): Potency 10000.0 nM; Potency 7943.3 nM; Potency 3162.3 nM
- MAPT (microtubule associated protein tau): Potency 2511.9 nM; Potency 12589.3 nM; Potency 1412.5 nM
- RECQL (RecQ like helicase): Potency 31622.8 nM
- THRB (thyroid hormone receptor beta): Potency 25118.9 nM; Potency 44668.4 nM
- TP53 (tumor protein p53): Potency 5011.9 nM
- USP2 (ubiquitin specific peptidase 2): Potency 3981.1 nM
